# CFPAC1

Organism: Homo sapiens
Source: Enrichr library ARCHS4 Cell-lines
Set type: genes most highly and specifically expressed in a cell line or tissue across uniformly processed public RNA-seq samples
Resource: http://amp.pharm.mssm.edu/archs4

Genes (2395):
A4GALT, AADAC, AADACP1, AANAT, ABCA1, ABCA10, ABCB1, ABCB11, ABCC3, ABCD4, ABHD11, ABHD17C, ABHD4, ABI3BP, ABLIM3, ABTB1, ACOT4, ACP6, ACSF2, ACSL5, ACTBP1, ACTG1, ACTG1P13, ACTG1P19, ACTL11P,
ACTN1, ACTN4, ACTN4P1, ACTP1, ACY3, ADAM19, ADAM21, ADAM28, ADAM8, ADAM9, ADAMTS1, ADAMTS14, ADAMTS15, ADAMTS16, ADAMTS9, ADAMTSL3, ADAP1, ADCY4, ADCY5, ADGRA3, ADGRF1, ADGRF2P, ADGRF4, ADGRG1, ADGRG5,
ADH1C, ADHFE1, ADPRH, ADRA1B, ADRB2, AFAP1, AFAP1L1, AFAP1L2, AGAP9, AGBL2, AGGF1P2, AGR2, AGRN, AGT, AGTR1, AHNAK, AHNAK2, AIFM3, AIM2, AJUBA, AK3P2, AK3P5, AKR1B10, AKR1B10P1, AKR1B1P1,
AKR1C3, AKR1C6P, AKR1C7P, AKR1E2, AKR7A3, AKT3, ALCAM, ALDH1A1, ALDH1A3, ALDH2, ALDH3B1, ALG1L7P, ALK, ALKAL1, ALOX5, ALOXE3, ALS2CL, AMIGO2, AMOTL2, ANKRD1, ANKRD2, ANKRD20A10P, ANKRD20A7P, ANKRD22, ANKRD30BP2,
ANO1, ANO3, ANTXR2, ANXA1, ANXA10, ANXA11, ANXA2, ANXA2P1, ANXA2P3, ANXA3, ANXA4, ANXA8, AP1G2, AP1S3, APLP2, APOBEC3D, APOBEC3G, APOL1, APOL2, APOL3, APOL6, APP, AQP2, AQP4, AQP5,
AQP6, ARAP2, ARAP3, ARB2BP, AREG, ARF6, ARFRP1, ARHGAP23, ARHGAP23P1, ARHGAP26, ARHGAP27, ARHGAP40, ARHGAP42, ARHGAP8, ARHGDIB, ARHGEF16, ARHGEF18, ARHGEF19, ARHGEF28, ARHGEF34P, ARHGEF35, ARHGEF38, ARHGEF4, ARHGEF5, ARID3B,
ARID4A, ARL14, ARL14EPL, ARL4AP2, ARL4C, ARL4D, ARMC3, ARMCX1, ARMCX2, ARSD, ARSDP1, ARSH, ARSJ, ARSL, ASAP2, ASB5, ASPH, ATF6B, ATG16L1, ATG9B, ATP10A, ATP1B1, ATP2C2, ATP5F1AP10, ATP5F1AP7,
ATP5F1AP8, ATP5MC1P4, ATP5MC1P6, ATP5PBP5, ATP9A, ATRNL1, AUTS2, AVPR1A, AXL, AZGP1, B2M, B3GALNT1, B3GALT4, B3GALT5, B3GNT3, B3GNT7, B4GALT4, B4GALT5, BACE2, BAG3, BAIAP2, BAIAP2L1, BAIAP2L2, BAIAP3, BAK1,
BANF1P2, BANK1, BARX2, BASP1P1, BATF, BATF2, BCAR1, BCAR3, BCAT1, BCL2L1, BCL2L10, BCL2L15, BCL3, BCL9L, BCO1, BECN2, BEND3P3, BEX2, BEX5, BICC1, BICDL2, BIK, BIN1, BIRC3, BMAL2,
BMP4, BMPR1B, BMS1P21, BNIP3P3, BNIP3P4, BPIFB1, BRWD1P3, BSPRY, BST2, BTBD10P1, BTBD16, BTBD6, BTC, BTF3P13, BTF3P2, BTG4, BTN3A1, BTN3A3, C13orf42, C1orf116, C2CD4A, C2CD4B, C3, C4BPA, CAB39P1,
CABP4, CACNA1F, CACNB1, CACNG4, CACNG6, CACNG8, CALB1, CALB2, CAMK1G, CAMK2N1, CAMK4, CAPG, CAPN13, CAPN14, CAPN2, CAPN3, CAPN5, CAPNS1P1, CAPZB, CARD11, CASP1, CASP14, CASP4, CAST, CATSPER1,
CAV1, CAV2, CAVIN3, CBLC, CBLN3, CCBE1, CCDC120, CCDC144A, CCDC149, CCDC152, CCDC17, CCDC181, CCDC191, CCDC33, CCDC85B, CCDC88C, CCER2, CCK, CCL24, CCL3P1, CCN1, CCNG2, CCNJL, CCPG1, CCR1,
CCRL2, CD109, CD14, CD177, CD22, CD24, CD24P2, CD27, CD274, CD2AP, CD40, CD44, CD47, CD68, CD74, CDA, CDC42BPB, CDC42EP2, CDC42EP3, CDC42P2, CDC42SE2, CDC50B, CDCA4P1, CDCP1, CDH1,
CDH24, CDH6, CDK15, CDK2AP2, CDK5R2, CDKL2, CDKN2A, CDS1, CDSN, CDX2, CEACAM1, CEACAM19, CEACAM5, CEACAM6, CEACAM7, CELA3A, CENPVL1, CEP126, CEP170B, CFAP126, CFAP184, CFAP45, CFAP46, CFAP73, CFAP91,
CFB, CFI, CFLAR, CGAS, CGB5, CGB7, CGB8, CGN, CGNL1, CH25H, CHAD, CHKB-CPT1B, CHMP4B, CHPF, CHST15, CHST3, CHST4, CHST6, CHST9, CIART, CIB1, CIB2, CICP16, CICP4, CIITA,
CIMAP1B, CIMAP2, CITED4, CKLF, CLCA3P, CLCF1, CLCN4, CLDN1, CLDN10, CLDN11, CLDN14, CLDN2, CLDN23, CLDN3, CLDN34, CLDN4, CLDN7, CLDN9, CLEC2B, CLIC1, CLIC5, CLIP4, CLMN, CLTRN, CLXN,
CMPK2, CMTM2, CMTM7, CNGA1, CNIH3, CNKSR1, CNN2P1, CNNM1, CNR1, CNTN1, CNTNAP3, CNTNAP3B, CNTNAP3P2, COL13A1, COL17A1, COL18A1, COL22A1, COL4A1, COL4A2, COL6A1, COL6A2, COL7A1, COPZ2, CORO2B, COTL1,
COX6B2, COX6CP13, CP, CPA4, CPA5, CPHL1P, CPNE5, CPNE7, CPT1B, CRABP2, CRB3, CREG2, CRIP1, CRIPAK, CRLF2, CRP, CRTAM, CRYBG2, CRYZ, CSF1, CSF2, CSF2RA, CST1, CST2, CST4,
CST5, CST6, CSTB, CTAGE15, CTAGE4, CTAGE8, CTBP2P4, CTBP2P6, CTNNA1, CTNNA1P1, CTNND1, CTRB1, CTRB2, CTSE, CTSL3P, CTSLP1, CTSLP4, CTSLP6, CTSO, CTSS, CTSZ, CUEDC1, CWC25, CWH43, CX3CL1,
CXCL1, CXCL2, CXCL3, CXCL5, CXCL6, CXCL8, CXCR5, CXXC4, CYB561, CYBA, CYCSP52, CYP1B1, CYP24A1, CYP27B1, CYP2AC1P, CYP2B6, CYP2C18, CYP2E1, CYP2J2, CYP2S1, CYP4F11, CYP4F25P, CYP4F29P, CYP4F33P, CYP4F35P,
CYP4F60P, CYP4X1, CYTH2, CYTH4, CYTIP, DACT2, DAGLA, DAPK1, DAPP1, DBNDD2, DCBLD2, DCDC2, DCST2, DDAH2, DDO, DDR1, DDX18P1, DDX43, DDX52, DDX60, DDX60L, DEF6, DEFB1, DENND2D, DENND3,
DEPDC1B, DGKG, DHRS3, DHRS9, DHX58, DHX8, DIO3, DIP2C-AS1, DKK1, DKK3, DLL1, DLST, DMBT1, DMKN, DMRT2, DMRTA1, DNAH11, DNAH5, DNAI7, DNAJA4, DNAJB1, DNALI1, DND1, DNMBP, DOK7,
DPF3, DPYD, DPYSL3, DRAP1, DRC10, DRC11, DRC12, DSG2, DST, DSTN, DTHD1, DTX2, DTX3, DTX3L, DUOX2, DUOXA1, DUOXA2, DUSP10, DUSP26, DUSP4, DUSP5, DUSP6, DUX4L26, DUX4L27, DYNLT4,
DYSF, EBAG9P1, ECE1, ECHDC2, EDAR, EDIL3, EDN1, EEF1A2, EFEMP1, EFHC2, EFHD2, EFNA5, EFNB2, EGFLAM, EGFR, EGR1, EHD1, EHD4, EHF, EIF1, EIF1P3, EIF1P5, EIF1P7, EIF2B2, EIF4A1P10,
EIF4A1P2, EIF6, ELF3, ELFN2, ELMO3, ELOVL1, ELOVL3, ELOVL7, EMB, EMC7, EMP1, ENC1, ENDOD1, ENPP4, ENPP5, ENTPD3, ENTPD6, EPCAM, EPDR1, EPHA1, EPHA2, EPHB2, EPHB6, EPHX3, EPHX4,
EPN3, EPS8L2, EPS8L3, EPSTI1, ERAP1, ERAS, ERBB2, EREG, ERG28, ERICH3, ERICH5, ERLN, ERO1A, ERP27, ERRFI1, ERVFRD-3, ESRP1, ETS1, ETV7, EVI2A, EVI2B, EVPL, EYA4, EZR, F11R,
F2R, F2RL1, F5, F8A3, FA2H, FAAH2, FADS2, FAHD2P1, FAIM2, FAM106C, FAM110C, FAM111A, FAM149A, FAM157A, FAM167B, FAM169BP, FAM27B, FAM3C, FAM3C2P, FAM50B, FAM81B, FAM86HP, FAM9B, FBP1, FBXO39,
FBXO47, FBXW10B, FCAMR, FCGBP, FCGRT, FER1L4, FER1L6, FERMT1, FFAR4, FGB, FGD6, FGF14, FGF19, FGF20, FGFBP1, FGFBP2, FGFRL1, FHAD1, FHDC1, FHL2, FHOD3, FLNA, FMN1, FMNL1, FNDC3B,
FNDC8, FOLR1, FOS, FOSB, FOSL1, FOSL1P1, FOXA2, FOXA3, FOXB1, FOXC2, FOXD1, FOXJ1, FOXL1, FOXL2, FOXQ1, FRAS1, FRG1EP, FRMD6, FRMPD2B, FSTL1, FTH1, FTH1P1, FTH1P12, FTH1P15, FTH1P20,
FTH1P4, FTH1P5, FTH1P7, FTH1P8, FTLP14, FTSJ1, FUCA1, FUNDC2P4, FUT4, FUT8, FUZ, FXYD2, FXYD6, FZD10, FZD7, FZD8, G0S2, G6PC3, GABRB1, GABRE, GABRP, GABRR2, GADD45B, GAL3ST1, GALC,
GALE, GALNT10, GALNT14, GALNT3, GALNT5, GALNT6, GALNT9, GALR2, GAPDHP14, GAPDHP66, GARIN1A, GATA3, GATA6, GATM, GBA3, GBP1, GBP2, GBP3, GBP4, GBP6, GBP7, GCLC, GCNT2, GCNT3, GCOM1,
GDPD5, GEM, GFI1, GGT1, GGT2P, GGT7, GHDC, GIMAP2, GJB1, GJB3, GJB4, GJB5, GLIPR1L1, GLIS3, GLP1R, GLRB, GLRX, GLYATL1B, GMNC, GNA15, GNG2, GOLGA2P8, GOLGA6D, GOLGA6L3P, GOLGA7B,
GOLGA8H, GOLGA8M, GOLT1A, GPAA1P1, GPAA1P2, GPAT3, GPBAR1, GPC4, GPR132, GPR141, GPR15, GPR158, GPR176, GPR179, GPR27, GPR35, GPR37, GPR39, GPR68, GPR87, GPR88, GPRC5A, GPRC5B, GPRIN2, GPS2P2,
GPSM3, GPX1P1, GPX2, GRAMD1C, GRAMD2B, GRB14, GRB7, GREB1L, GRHL2, GRHL3, GRID2, GRIN2D, GRPR, GSAP, GSDMB, GSDMC, GSDMD, GSPT2, GSTO2, GSTT1, GUCA1B, GUCY1A1, GUCY1B1, GUCY1B2, GUCY2EP,
GXYLT1P5, H2AB3, H2AZP3, H3-7, H3P6, HABP2, HAS3, HAVCR1, HBEGF, HCAR1, HCG4, HCG4B, HCG4P11, HCG4P7, HCG9P5, HDAC7, HDAC9, HDGFP1, HDX, HEATR4, HELZ2, HENMT1, HERC2P11, HERC2P7, HES1,
HEXA, HEXIM1, HFE, HGD, HHLA1, HIF1A, HIVEP3, HK2P1, HKDC1, HLA-A, HLA-B, HLA-C, HLA-DMA, HLA-DMB, HLA-DOA, HLA-DOB, HLA-DPA1, HLA-DPB1, HLA-DQA2, HLA-DQB1, HLA-DRA, HLA-DRB1, HLA-DRB2, HLA-DRB3, HLA-DRB4,
HLA-DRB5, HLA-DRB6, HLA-DRB8, HLA-DRB9, HLA-E, HLA-F, HLA-G, HLA-J, HLA-K, HLA-T, HLA-U, HLA-V, HLA-Z, HMGA1, HMGA1P1, HMGA1P2, HMGA1P3, HMGA1P5, HMGA1P8, HMGA2, HMGB2P1, HMGB3P10, HMGB3P7, HMGN1P17, HMGN1P3,
HMGN2P19, HMSD, HNF1A, HNF1B, HNF4G, HNMT, HNRNPA1P27, HNRNPA1P33, HNRNPFP1, HOOK1, HOXA3, HOXB3, HOXB5, HOXB6, HOXB9, HOXD4, HPCAL1, HPGD, HRCT1, HS3ST1, HS3ST5, HS6ST2, HSD11B1, HSD17B3, HSD17B8,
HSFX1, HSH2D, HSPA1A, HSPA2, HSPA6, HSPE1P21, HSPG2, HTATSF1P2, HTR1B, HTR3A, HTR7, HYDIN, HYDIN2, ICAM2, IDI2, IDO1, IDS, IDUA, IER3, IFFO2, IFI16, IFI27, IFI27L2, IFI35, IFI44,
IFI44L, IFI6, IFIT1, IFIT2, IFIT3, IFITM1, IFITM10, IFITM2, IFITM3, IFITM4P, IFITM9P, IFNE, IFNL3P1, IFNLR1, IFNWP19, IFT43, IGDCC4, IGFBP1, IGFBP3, IGFBP4, IGFBP5, IGFBP6, IGFBP7, IGHV3-74, IGHV3-79,
IGHV7-81, IGHVII-78-1, IGKV1OR-2, IGKV1OR9-2, IGSF22, IKBKE, IKZF2, IL10, IL10RA, IL12A, IL15RA, IL17C, IL18, IL18R1, IL19, IL1R2, IL1RAPL2, IL22RA1, IL23A, IL31RA, IL33R, IL3RA, IL4I1, IL4R, IL6,
IL7, IL9RP3, ILDR1, IMPDH1P10, INAVA, INF2, INHBA, INPP4B, IRAG2, IRAK2, IRAK3, IRF1, IRF6, IRF7, IRF8, IRF9, IRS1, ISG15, ISG20, ISL1, ITGA10, ITGA2, ITGA3, ITGA6, ITGB1,
ITGB1P1, ITGB2, ITGB3, ITGB4, ITGB6, ITGB8, ITGBL1, ITM2A, ITPK1, ITPKA, ITPR3, ITPRID2, IVL, JADE2, JAG1, JCAD, JMJD7-PLA2G4B, JUN, JUP, KCND1, KCNF1, KCNK7, KCNN4, KCNS1, KCP,
KCTD14, KDR, KIAA0040, KIAA1217, KIF12, KIF13B, KIFC3, KIRREL1, KLF4, KLF5, KLF6, KLHDC7A, KLHDC7B, KLHDC9, KLHL21, KLHL29, KLHL3, KLHL4, KLK10, KLK11, KLK14, KLK4, KLK6, KLK8, KLKB1,
KPNA7, KRT10-AS1, KRT13, KRT15, KRT16, KRT16P1, KRT16P2, KRT16P3, KRT17, KRT17P1, KRT17P2, KRT17P4, KRT18, KRT18P1, KRT18P10, KRT18P11, KRT18P13, KRT18P16, KRT18P18, KRT18P20, KRT18P23, KRT18P24, KRT18P26, KRT18P28, KRT18P3,
KRT18P34, KRT18P35, KRT18P38, KRT18P40, KRT18P41, KRT18P42, KRT18P45, KRT18P47, KRT18P49, KRT18P50, KRT18P56, KRT18P60, KRT18P65, KRT18P66, KRT18P8, KRT18P9, KRT19, KRT19P1, KRT19P2, KRT19P3, KRT20, KRT23, KRT4, KRT7, KRT78,
KRT79, KRT8, KRT80, KRT81, KRT85, KRT86, KRT87P, KRT8P1, KRT8P10, KRT8P11, KRT8P13, KRT8P14, KRT8P17, KRT8P19, KRT8P20, KRT8P21, KRT8P22, KRT8P23, KRT8P24, KRT8P30, KRT8P32, KRT8P35, KRT8P37, KRT8P43, KRT8P44,
KRT8P45, KRT8P48, KRT8P49, KRT8P5, KRT8P7, KRT8P9, KRTAP2-3, KRTCAP3, LAD1, LAMA3, LAMA5, LAMB1, LAMB3, LAMC2, LAMP3, LAMP5, LARP1P1, LASP1, LASP1NB, LAT, LCK, LCN2, LDHAL6B, LDHAL6EP, LDHC,
LDLR, LDLRAD2, LEMD1, LGALS3, LGALS3BP, LGALS8, LGALS9, LGALS9B, LGALS9C, LGMN, LHX1, LHX5, LIF, LIMCH1, LIMD2, LIME1, LIMK1, LIMS4, LINC00265-2P, LINC01556, LINGO2, LIPG, LIPH, LIPM, LMNA,
LMNTD1, LMNTD2, LMO7, LOC102724594, LONRF2, LOXL4, LPAR1, LPAR2, LPCAT4, LRAT, LRATD2, LRCH2, LRCH4, LRG1, LRIT3, LRP10, LRP5, LRRC1, LRRC20, LRRC31, LRRC37A, LRRC37A11P, LRRC37A13P, LRRC37A6P, LRRC43,
LRRC61, LRRC66, LRRC71, LRRC8A, LRRFIP1, LRRK1, LRRN1, LRRN4, LRRTM1, LSR, LTB4R, LTB4R2, LTBP2, LTO1P1, LURAP1L, LY6E, LY6H, LY6K, LY75, LY75-CD302, LYPD1, LYPD2, LYPD3, MACC1, MACF1,
MACROD2, MACROH2A2, MAFF, MAGED4, MAGED4B, MAGEH1, MAL2, MALL, MAML2, MAP10, MAP1LC3B2, MAP2, MAP3K1, MAP3K14, MAP3K5, MAP3K9, MAP9, MAPK13, MAPK15, MARCHF10, MARCHF9, MARCKSL1P1, MARCO, MARK1, MBL1P,
MBP, MC1R, MCL1, MCOLN3, MDFI, MDK, ME3, MECOM, MEGF6, MEIS3P1, MEIS3P2, MELTF, MEST, MET, METTL27, MFNG, MGAM2, MGAT3, MGAT4B, MGLL, MIA, MIA-RAB4B, MICOS10P3, MILR1, MISP,
MITF, MLLT6, MLPH, MMEL1, MMP13, MMP14, MMP7, MN1, MNS1, MOB3C, MOK, MOXD1, MPZL2, MPZL3, MROH3P, MROH6, MRPL40P1, MRPL42P4, MRPL45, MRPS6, MSH5-SAPCD1, MSL3B, MSLN, MSLNL, MST1R,
MSX2, MT1A, MT1DP, MT1E, MT1F, MT1L, MT1M, MT1P3, MT2A, MT2P1, MT3, MTATP8P1, MTCO1P22, MTCO1P3, MTCO1P53, MTMR11, MTND4P12, MTND4P20, MTND5P11, MTNR1A, MTRF1LP2, MTX1LP, MUC1, MUC16, MUC2,
MUC20, MUC20P1, MUC4, MUC5AC, MUC5B, MUCL3, MVP, MX1, MXRA5, MXRA5Y, MXRA8, MYADM, MYBL1, MYEF2, MYEOV, MYH14, MYH16, MYH9, MYL9, MYLK, MYO15B, MYO1E, MYO5B, MYO7A, MYOF,
MYOM2, MYRF, MYZAP, NABP1, NACAD, NAGS, NALCN, NALF1, NAMPT, NANOGP7, NAPRT, NBL1, NCAPGP2, NCEH1, NCF2, NCKAP5, NCMAP, NDUFB4P11, NECTIN1, NECTIN3, NEK11, NET1, NETO1, NEURL3, NFATC4,
NFKB2, NFKBIZ, NGEF, NHERF2, NHERF4, NHLRC1, NHS, NHSL3, NID1, NIPAL1, NIPAL3, NIPAL4, NKX6-1, NLRP3P1, NLRP9, NME2P1, NME5, NME8, NMNAT2, NMUR2, NNMT, NODAL, NOL3, NOP56P1, NOP56P3,
NOVA1, NOXA1, NPAS2, NPBWR1, NPC1, NPEPPS, NPFFR2, NPM1P33, NPM2, NPY1R, NPY5R, NQO1, NR1D1, NR2F2, NRADDP, NRAP, NRG1, NRG3, NRP1, NSUN7, NT5C2, NT5CP1, NT5E, NTSR1, NUAK2,
NUDT16L2P, NUMB, NUS1P2, NUTM1, NUTM2A, NYAP2, NYNRIN, OAS1, OAS2, OAS3, OASL, OCIAD1, OCIAD2, ONECUT2, OOEP, OPTN, OR10H1, OR2A1, OR2A20P, OR2A7, OR2A9P, OR2I1, OR4C6, OR7E102P, OR7E91P,
OR7M1P, OR8R1P, OSBPL7, OSGIN1, OSMR, OTUB2, OTULINL, OVOL1, OVOL2, P2RY2, P3H4, P4HTM, PABPC1L, PACSIN2, PADI1, PADI2, PADI3, PAK6, PALMD, PANX2, PARD3, PARP10, PARP14, PARP9, PCDH1,
PCDH7, PCDHA11, PCDHA12, PCDHA7, PCDHAC1, PCDHAC2, PCDHB10, PCDHB12, PCDHB17P, PCDHB19P, PCDHB4, PCDHB6, PCDHB7, PCDHB8, PCDHGA12, PCDHGB5, PCDHGC3, PCED1A, PCGF2, PCMTD1P3, PCSK1N, PCSK9, PDE6B, PDGFB, PDGFC,
PDGFD, PDIA3, PDIA4, PDLIM1, PDLIM1P4, PDLIM4, PDLIM5, PDLIM7, PDP1, PDX1, PDXK, PDZD8, PDZK1IP1, PEAR1, PEG10, PELI2, PERM1, PEX5L, PFKFB3, PFKP, PFN1P6, PFN2, PGAM1P7, PGAM2, PGAP3,
PGAP4, PGGT1BP1, PGM2L1, PHACTR2P1, PHACTR3, PHB1P9, PHC2, PHETA2, PHF1, PHLDA1, PHLDA2, PI16, PI3, PIGG, PIGHP1, PIGR, PIK3AP1, PIK3C2G, PIWIL1, PJA1, PKD1L2, PKHD1, PKM, PKMP2, PKMP4,
PLA1A, PLAAT1, PLAAT2, PLAAT3, PLAAT4, PLAAT5, PLAC8, PLAC9, PLAT, PLAU, PLAUR, PLB1, PLBD1, PLCB2, PLCD3, PLCH1, PLCH2, PLEC, PLEK2, PLEKHA6, PLEKHA7, PLEKHB2, PLEKHG3, PLEKHG5, PLEKHG7,
PLEKHM1, PLEKHM1P1, PLEKHN1, PLEKHS1, PLK2, PLK3, PLP2, PLPP2, PLS1, PLXNA1, PLXNB2, PLXNB3, PMEPA1, PML, PNPLA3, POF1B, POLD4, PORCN, POU2F2, POU5F1, PPARG, PPIAP22, PPL, PPP1R13L, PPP1R15A,
PPP1R18, PPP1R1B, PPP1R2P1, PPP1R3B, PPP4R1L, PRB3, PRDM8, PRELID1P1, PRELID3BP6, PRICKLE1, PRKAG2, PRKCA, PRKCG, PRKY, PRLH, PRODH, PROM1, PROM2, PROSER2, PRR15, PRR29, PRR36, PRR5-ARHGAP8, PRRG2, PRSS16,
PRSS21, PRSS22, PRSS23, PRSS3, PRSS30P, PRSS33, PRSS3P4, PRSS42P, PRSS44P, PRSS45P, PRSS51, PRSS55, PRSS8, PRTFDC1, PRXL2B, PSCA, PSD4, PSG3, PSG4, PSG8, PSMB3, PSMB8, PSMB9, PSMC1P1, PSMD10P2,
PSMD3, PSMD4P1, PSME1, PSME2, PSME2P2, PSORS1C1, PSORS1C2, PTAFR, PTBP1P, PTCHD3P2, PTGER4, PTGES3P1, PTGS2, PTHLH, PTK6, PTMAP3, PTN, PTP4A1P6, PTPN14, PTPN20, PTPN20CP, PTPRCAP, PTPRE, PTPRH, PTPRJ,
PTPRN2, PTPRU, PTTG1IP, PTX3, PVR, PXN, PYCARD, PYGB, PYROXD2, QDPR, QPCT, QSOX1, RAB15, RAB17, RAB19, RAB25, RAB27B, RAB33A, RAB34, RAB43, RAC2, RAMP1, RAP1GAP, RAPGEF3, RARA,
RARRES2, RARS1P1, RASA1, RASAL1, RASAL2, RASGRF2, RASSF10, RASSF6, RASSF7, RBBP8NL, RBCK1, RBM11, RBM46, RBM47, RBMS1P1, RBMS2, RBPMS, RCC2P1, REC8, RELB, RFX8, RGL3, RGN, RGS14, RGS2,
RHBDF2, RHCG, RHOD, RHOF, RHPN1, RHPN2, RIBC2, RIIAD1, RIMBP2, RIN3, RIPK2, RIPK3, RIPK4, RMDN3, RNASET2, RND1, RND3, RNF128, RNF149, RNF17, RNF186, RNF207, RNF213, RNF223, RNF225,
RNF39, RNLS, ROR1, RPE65, RPL19P11, RPL19P13, RPL19P20, RPL19P21, RPL21P12, RPL23AP1, RPL23AP49, RPL23AP96, RPL29P19, RPL32P1, RPL37P1, RPL38P4, RPL39P34, RPL39P36, RPL3P2, RPL7L1P1, RPL7P43, RPLP1P6, RPP25, RPS10P2, RPS12P18,
RPS12P2, RPS12P26, RPS19P3, RPS4Y1, RPS5P2, RPS6KA2, RPS6KA4, RPS6KA5, RPS6P8, RPS7P3, RPSAP52, RPSAP70, RRAD, RRAS, RRBP1, RSAD2, RSPH1, RSU1P1, RTEL1-TNFRSF6B, RTKN2, RTN4, RTP4, RUFY4, RUNX1, RXFP4,
S100A10, S100A11, S100A11P1, S100A16, S100A6, SAA1, SAA2, SAA2-SAA4, SACK1B, SACK1E, SALL1, SAMD9, SAMD9L, SAP25, SAT1, SAXO4, SBNO2, SCART1, SCEL, SCG5, SCGB3A2, SCNN1A, SCNN1D, SCOCP1, SCTR,
SDC1, SDC4, SDR16C5, SDR42E1, SEC14L1, SEC14L2, SEC16B, SECTM1, SEL1L, SEL1L3, SELL, SELP, SELPLG, SEMA3A, SEMA3C, SEMA3D, SEMA4A, SEMA4B, SEMA7A, SEPTIN14P2, SERINC2, SERP2, SERPINA1, SERPINA3, SERPINA4,
SERPINA5, SERPINB3, SERPINB4, SERPINB5, SERPINB9, SERPINE2, SESTD1, SETP12, SFN, SFR1, SFRP1, SFRP5, SFTA2, SFTPA2, SFTPD, SFXN3, SGCE, SGK2, SGMS2, SGPP2, SH2D3A, SH2D5, SH3BP2, SH3GL1P3, SH3KBP1,
SH3RF1, SH3RF2, SH3TC1, SH3TC2, SHANK2, SHC1, SHC1P2, SHC3, SHC4, SHCBP1L, SHH, SHISA2, SHISA4, SHROOM1, SHROOM2, SHROOM3, SIGLEC15, SIGLEC16, SIPA1L3, SIX2, SKAP1, SLAMF6P1, SLAMF8, SLC10A6, SLC14A1,
SLC15A1, SLC15A3, SLC16A14, SLC16A3, SLC16A4, SLC16A5, SLC16A6, SLC16A8, SLC17A9, SLC1A1, SLC1A7, SLC20A2, SLC22A3, SLC26A9, SLC2A1, SLC2A10, SLC30A2, SLC34A2, SLC37A1, SLC37A2, SLC39A11, SLC39A2, SLC44A3, SLC44A3-AS1, SLC44A4,
SLC45A3, SLC49A3, SLC4A3, SLC4A4, SLC50A1, SLC52A3, SLC5A3, SLC66A1LP, SLC67A1-AS, SLC6A14, SLC6A3, SLC75A1, SLC7A11, SLC7A7, SLCO1B1, SLCO1B3, SLCO1B7, SLCO1C1, SLCO3A1, SLCO4A1, SLFN11, SLFN13, SLFN5, SLPI, SMAD3,
SMAD6, SMCO2, SMIM22, SMOX, SMPDL3B, SMTNL1, SNAI2, SNAPC1, SNRPCP3, SNRPGP15, SNRPN, SNTB1, SNTG1, SNURF, SNX18P5, SNX18P7, SNX18P9, SOCS3, SOD3, SORBS2, SOWAHB, SOX13, SOX17, SOX2, SOX21,
SOX3, SOX30, SOX7, SP110, SP140, SP140L, SPACA4, SPACA5, SPAG4, SPATA20, SPATA31E1, SPATA32, SPATS2L, SPCS2P4, SPDEF, SPEF1, SPINT1, SPINT2, SPNS2, SPNS3, SPOCD1, SPOCK3, SPP1, SPRR1B, SPRR3,
SPRY1, SPRY2, SPRY4, SPSB1, SPTBN1, SPTBN5, SPTLC2, SQOR, SQSTM1, SRD5A3, SRMS, SRP68P1, SRP68P3, SRPX2, SSH3, SSX7, ST14, ST3GAL1P1, ST3GAL6, ST6GALNAC1, ST6GALNAC5, ST8SIA6, STAP2, STARD3, STC2,
STK32B, STN1, STRA6, STRCP1, STS, STX19, STX1A, STYK1, SUCNR1, SUCO, SUMO2P15, SV2A, SVIL, SYCE3, SYNE2, SYNRG, SYT13, SYTL3, SYTL4, TACSTD2, TAGAP, TAGLN2, TAGLN3, TANC2, TAP1,
TAPBP, TBC1D29P, TBC1D3, TBC1D3B, TBC1D3D, TBC1D3E, TBC1D3F, TBC1D3JP, TBC1D3P1, TBC1D3P2, TBC1D3P5, TBXAS1, TC2N, TCAP, TCEAL3, TCIRG1, TCN1, TCN2, TDO2, TEKT1, TEKT2, TEP1, TES, TESC, TESMIN,
TFAP2A, TFF2, TFPI2, TGFA, TGFB1I1, TGFB2, TGFBI, TGFBR2, TGM2, THAP12P8, THBD, THBS1, THBS2, THEMIS2, THNSL2, THSD1, THSD4, TIAM1, TIMD4, TIMP2, TINAG, TINAGL1, TJP1, TLDC2, TLE1P1,
TLR1, TLR2, TLR3, TLR4, TLR6, TM4SF1, TM4SF18, TM4SF4, TM9SF1, TMBIM1, TMC4, TMC5, TMC8, TMCC3, TMCO4, TMED10P2, TMEM101, TMEM125, TMEM139, TMEM14B, TMEM154, TMEM156, TMEM163, TMEM169, TMEM171,
TMEM175, TMEM178A, TMEM198, TMEM229B, TMEM233, TMEM25, TMEM265, TMEM270, TMEM45B, TMEM51, TMEM54, TMEM61, TMEM62, TMEM71, TMEM87A, TMEM92, TMPRSS11E, TMPRSS13, TMPRSS3, TMPRSS4, TMSB10, TMSB10P2, TMSB4X, TMSB4XP1, TMSB4XP2,
TMSB4XP8, TMT1B, TMUB2, TNC, TNFAIP2, TNFAIP3, TNFRSF10A, TNFRSF10C, TNFRSF10D, TNFRSF11A, TNFRSF11B, TNFRSF12A, TNFRSF14, TNFRSF18, TNFRSF21, TNFRSF25, TNFRSF6B, TNFSF10, TNFSF11, TNFSF12, TNFSF18, TNIP1, TNK2, TNNI1, TNNI3K,
TNS4, TOP1P1, TOX, TOX2, TOX3, TPM1, TPPP3, TPSP2, TRAF5, TRAM1L1, TRBC1, TRBC2, TRBJ2-2P, TRBV14, TRBV29OR9-2, TRBV30, TRBV7-3, TRBV8-2, TRERF1, TRHDE, TRIB3, TRIM15, TRIM31, TRIM47, TRIM60P14,
TRIM61, TRIM8, TRIO, TRL-AAG2-3, TRPV2, TRPV4, TSC22D3, TSHZ3, TSKU, TSPAN1, TSPAN14, TSPAN15, TSPAN2, TSPAN5, TSPAN8, TSPO, TSPO2, TSTD1, TTC22, TTC9, TTLL10, TTLL13, TTLL2, TUBA4A, TUBAL3,
TUBB8, TUBBP5, TUBBP6, TUFT1, TXK, TXNIP, TYMP, UBA52P5, UBA52P7, UBA7, UBASH3B, UBBP1, UBBP2, UBC, UBD, UBE2L6, UBE2SP2, UBXN10, UCN, UGCG, UGDH, UGT1A10, ULK4P1, ULK4P3, UNC13D,
UNC5A, UNC5CL, UNC93B1, UNC93B3, UOX, UPK1B, UPK2, UPK3B, UPP1, USP17L11, USP17L18, USP17L9P, USP32P1, USP51, USP6, USP9Y, UVSSA, VAMP5, VAV1, VCAM1, VCAN, VCL, VILL, VNN1, VNN2,
VPS37B, VSIG1, VSIG8, VSIR, VSTM2L, VSTM5, VTCN1, VWA1, WDR1, WDR17, WDR45BP1, WDR90, WFDC2, WFDC3, WFS1, WIPF2, WNT10A, WNT7A, WNT7B, WWC1, WWTR1, XAF1, XDH, YWHAEP7, YWHAQP7,
YWHAZP3, ZBED2, ZBTB12BP, ZBTB18, ZBTB45P1, ZBTB45P2, ZC3H12A, ZC3H12C, ZDHHC1, ZDHHC11, ZDHHC11B, ZFP3, ZFP36, ZFP36L1, ZFP57, ZFY, ZFYVE28, ZG16B, ZMYND12, ZNF165, ZNF185, ZNF204P, ZNF229, ZNF311, ZNF334,
ZNF341, ZNF354C, ZNF402P, ZNF415, ZNF444P1, ZNF469, ZNF488, ZNF528, ZNF532, ZNF603P, ZNF663P, ZNF702P, ZNF705EP, ZNF736P9Y, ZNF840P, ZP2, ZPLD1, ZSCAN12P1, ZSCAN18, ZSWIM5P2
